Organism: Homo sapiens
Source: DisGeNET, all sources
Class: Disease or Syndrome

Score below 0.1, mostly text-mined (25):
EDN1, ACTB, ANPEP, STS, C3AR1, CD3D, CD247, CDKN1B, CEBPD, CCR5, HPRT1, CCN1, IL4, LGALS3, MYH6, CCL2, CXCL12, TLR3, TLR4, TNF, ISG15, PYCARD, TNFRSF12A, SIRT7, NLRP3

Disease: Inflammatory cardiomyopathy
UMLS: C3532222
